Organism: Homo sapiens
Source: ChEA3 tissue library, endocrine glands
Content: genes co-expressed with the factor in samples of this tissue

Co-expressed genes (300):
SLC25A24P1, RP11-322N21.2, DEFB109B, RP1-172N19.1, DEFB109D, XX-FW81066F1.2, RP11-369J21.13, FAM236A, AC096579.13, PPP1R2P1, ADAM7, RP11-303G3.6, RP5-937E21.8, MRPL35P3, RP11-23J9.6, TP53TG3, BP-2171C21.2, PGBD4P3, RP11-402G3.3, RP11-382B18.5, RNY4P13, CLDN34, CTD-2547E10.6, CXorf51B, RP5-905H7.10,
RNASE11, ANKRD62P1, TSSK1B, RP11-403I13.4, DEFB109A, PPP1R2B, RP11-495P10.10, C16orf82, RPSAP41, BMS1P3, ENPP7P3, TDH, XXBAC-BPG32J3.20, RP11-794P6.2, PARP4P3, DDN, RPL23AP1, ENPP7P4, CAPN3, RNF2P1, OR2C3, RP11-73B2.6, TUBA3C, NBPF5P, ZNF705EP,
HSFY2, CCDC179, ANTXRL, TRGV2, CALML3, HCG27, TEX12, PPP1R2, CYP4F25P, TRBV27, RP3-465N24.5, PFN1P6, IFITM4P, RP11-645C24.4, UGT2B17, RP11-266K4.1, RP11-141C7.5, RPS21P4, RP11-402G3.5, PRSS51, CDR1, SCAMP1, RP11-84A14.6, RP11-96L14.8, MT1X,
H3-4, RP11-249L12.1, PRB3, RP11-131M6.1, AC098826.5, CATSPERZ, GUCY2C, BMS1P21, NBPF4, RP11-204M4.2, MED28P7, TRGV3, SAA2-SAA4, RP11-702H23.2, OR10R3P, GREP1, AC010547.9, RBMY1A1, RPSAP65, ATXN3L, RP11-141C7.2, RP11-343C2.7, MIPEPP3, RP11-23J9.7, TMEM202,
RP11-903H12.5, RP11-403F21.4, IFNG, CFAP99, TEX21P, ULK4P1, ENPP7P1, ADAM5, TRPC5OS, MMP12, ACOT6, CD99P1, BMS1P4, AC092835.2, ALX3, ANKRD18DP, TTC4P1, FXYD6-FXYD2, CDIPTOSP, RP11-551L14.8, RP11-213G2.1, RP11-157L3.6, ZBTB32, RP11-746M1.2, RP11-55J15.2,
CTD-2313N18.7, RP11-104H15.12, AC007272.3, LY6L, DEFB131A, IL21, RP11-322E11.6, MICE, RP11-368M16.7, PPP1R2P2, ALG1L2, REP15, RP11-262H14.11, GS1-259H13.13, MCHR2, MBL1P, RP11-508N22.9, DNAJB8, RP11-123K3.4, AC090958.5, LA16C-306E5.2, AC005779.2, KIZ, ZNF512, CH17-472G23.1,
RP11-451G4.2, TUBA3D, RP11-206L10.8, PFN1P4, AC007875.2, KIAA0040, CTD-2285G11.1, DCAF8L2, ANTXRLP1, FRG2KP, RP11-248C1.3, RP11-408E5.4, SYNM, LDC1P, SMURF2P1, KLRA1P, MAL2, COCH, OR6E1P, HAPSTR1, RP11-146B14.1, SPINK7, CST13P, RP13-210D15.4, PCBP2,
ADGRG3, RNASE4, AC009120.3, OFD1P6Y, RNASE2, MGAM2, RP11-392E22.5, BMS1P7, RP11-27I1.4, RP11-50E11.2, IDI2, IQCF5, C5orf67, AC131097.4, PLGLB2, LBX1, PFN1P3, LMAN1L, OR10R2, TSSK2, PTCHD3P1, OR6F1, PDZK1P1, OR7E101P, AC213203.1,
RP11-295P9.13, ZCCHC18, CLEC12B, VPS11, CCPG1, RBBP4P2, ZNF518A, ZP3RP, RP11-15B24.3, RP11-119D9.4, RP11-236F9.2, C1QTNF9B, AL450992.6, CMTM2, ULK4P2, RP11-605P22.1, GLUD1P6, TMED11P, CTD-2666L21.1, IGHE, RP11-1223D19.2, KCNJ10, CYP4A26P, ATE1OSP, H3P4,
AC027682.1, RP11-611O2.3, ATP8A2P1, DES, HMGB1P35, PARGP1, ANOS2P, RP11-403P17.5, TTC36, STRIP1, GRIP2, FAM90A26, RP13-210D15.9, CFAP47, XXBAC-BPG181B23.6, OR5BT1P, AC243790.1, RP11-506K19.1, MT1DP, RP11-553K23.2, RP4-777O23.3, TAS2R1, DPYS, SSPN, POLDIP2,
ADAD2, RP11-307F22.2, PRM2, ACSM5P1, VXN, RP11-407P15.1, C11orf97, RP11-77K12.5, RP13-33H18.1, UCHL3, RP11-885B4.2, STAC3, LILRA3, AC023908.1, KRT89P, CTD-2134P3.2, GLUD1P2, AC018804.6, RP11-1223D19.1, RP11-815J4.6, BP-2189O9.2, CXorf49, CXorf49B, AGAP10P, RP11-265D19.6,
NKAPP1, RP11-96A1.4, OR5AK2, RPL23AP51, CALHM6, CASP8AP2, GS1-600G8.4, SPEM1, RP11-574E24.3, RP11-100G15.10, IGKJ2, SORD2P, ADIPOQ, MRLN, C1QTNF9, AP005242.1, ERLEC1P1, SUGT1, FAM90A2P, PFN1P8, RP11-43F13.1, PRIM2, NUP210P3, RP11-340E6.1, SUGT1P3

Transcription factor: ZNF705A (zinc finger protein 705A)
